Organism: Homo sapiens
Source: Probes & Drugs

Targets (11):
- ERVW-4 (endogenous retrovirus group W member 4): inhibitor; biochemical pActivity 9.64; cellular pActivity 6.82; drug target
- MLNR (motilin receptor): biochemical pActivity 5.14
- CYP3A5 (cytochrome P450 family 3 subfamily A member 5): biochemical pActivity 6.7
- TBXAS1 (thromboxane A synthase 1): cellular pActivity 5.17
- CTSD (cathepsin D): biochemical pActivity 4.82
- CNR1 (cannabinoid receptor 1): biochemical pActivity 4.94; cellular pActivity 4.92
- LMNA (lamin A/C): biochemical pActivity 6.2
- GAG-POL: inhibitor
- ADRA1A (adrenoceptor alpha 1A): cellular pActivity 4.92
- ABCB11 (ATP binding cassette subfamily B member 11): biochemical pActivity 4.47; cellular pActivity 4.35
- CYP3A4 (cytochrome P450 family 3 subfamily A member 4): biochemical pActivity 6.5; cellular pActivity 6.0

Compound: AMPRENAVIR
